synaptic vesicle docking (GO:0016081)
Mus musculus, miEAA, GO Annotations indirect mature

microRNAs (19):
- mmu-miR-466k
- mmu-miR-466i-3p
- mmu-miR-5101
- mmu-miR-329-3p
- mmu-miR-466i-5p
- mmu-miR-361-5p
- mmu-miR-9-5p
- mmu-miR-466d-5p
- mmu-miR-466n-5p
- mmu-miR-182-5p
- mmu-miR-1195
- mmu-miR-34c-5p
- mmu-miR-362-3p
- mmu-miR-5113
- mmu-miR-758-3p
- mmu-miR-466l-5p
- mmu-miR-129-5p
- mmu-miR-149-5p
- mmu-miR-3089-5p
